Disease: colon cancer
Species: Homo sapiens
Database: Alliance of Genome Resources disease annotations
Description: A colorectal cancer that is located in the colon.
Identifier: DOID:219
Synonyms: cancer of colon; cancer of the colon; Colon Cancers; colonic cancer; colonic cancers; malignant tumor of colon
Parent terms: is a Colonic Neoplasms; is a colorectal cancer
Child terms with annotated genes: descending colon cancer (1); colon carcinoma (81); ascending colon cancer (2)
Evidence codes: IAGP association of genotype and phenotype; IDA direct assay; IEA electronic annotation; IEP expression pattern; IMP mutant phenotype

Associated genes (138):
- KDM5C (lysine demethylase 5C): marker, IEP PMID:33042830
- MMP3 (matrix metallopeptidase 3): marker via orthology, IEA based on Mmp3 (Rno)
- LCN2 (lipocalin 2): marker via orthology, IEA based on Lcn2 (Rno)
- SRC (SRC proto-oncogene, non-receptor tyrosine kinase): implicated, IAGP PMID:9988270 | marker, IEP PMID:7678609
- PRKAA1 (protein kinase AMP-activated catalytic subunit alpha 1): implicated, IAGP PMID:20622004
- MIR21 (microRNA 21): marker, IEP PMID:27798874; IEP PMID:32104069
- TGFBR2 (transforming growth factor beta receptor 2): implicated, IAGP PMID:14988818
- MUC2 (mucin 2, oligomeric mucus/gel-forming): marker via orthology, IEA based on Muc2 (Rno)
- CHUK (component of inhibitor of nuclear factor kappa B kinase complex): marker, IEP PMID:16774932
- MKI67 (marker of proliferation Ki-67): marker via orthology, IEA based on Mki67 (Rno)
- CASP7 (caspase 7): implicated, IDA PMID:23979166
- MIR151A (microRNA 151a): marker, IEP PMID:28211508
- CCL3 (C-C motif chemokine ligand 3): marker via orthology, IEA based on Ccl3 (Rno)
- TNFRSF10C (TNF receptor superfamily member 10c): marker via orthology, IEA based on Tnfrsf10b (Rno)
- GPX4 (glutathione peroxidase 4): marker, IEP PMID:21868509
- RNF43 (ring finger protein 43): marker, IEP PMID:26350900
- KDM3A (lysine demethylase 3A): implicated, IMP PMID:19858293
- MIR136 (microRNA 136): marker, IEP PMID:29339925; IEP PMID:28710032
- ATG101 (autophagy related 101): marker, IEP PMID:34315829
- JUNB (JunB proto-oncogene, AP-1 transcription factor subunit): marker, IEP PMID:11751871
- PTEN (phosphatase and tensin homolog): marker, IEP PMID:21806946
- NANOGP1 (Nanog homeobox pseudogene 1): implicated via orthology, IEA based on Nanog (Rno)
- MIR126 (microRNA 126): marker, IEP PMID:18663744
- CSNK1E (casein kinase 1 epsilon): marker, IEP PMID:33754069
- STAT3 (signal transducer and activator of transcription 3): marker via orthology, IEA based on Stat3 (Rno) | marker, IEP PMID:29899555
- MIR193A (microRNA 193a): implicated, IMP PMID:28211508 | marker, IEP PMID:30575330
- IL7R (interleukin 7 receptor): implicated, IAGP PMID:29755661
- MSH2 (mutS homolog 2): marker, IEP PMID:28411881 | implicated, IAGP PMID:29715107
- ACTR1A (actin related protein 1A): marker, IEP PMID:26422100
- REG1B (regenerating family member 1 beta): marker via orthology, IEA based on Reg1a (Rno)
- TNFRSF10D (TNF receptor superfamily member 10d): marker via orthology, IEA based on Tnfrsf10b (Rno)
- MYCBP2 (MYC binding protein 2): marker, IEP PMID:30318507
- BAD (BCL2 associated agonist of cell death): implicated via orthology, IEA based on Bad (Rno)
- BIRC3 (baculoviral IAP repeat containing 3): marker, IEP PMID:22751125
- TLE5 (TLE family member 5, transcriptional modulator): marker, IEP PMID:33754069
- REG1A (regenerating family member 1 alpha): marker via orthology, IEA based on Reg1a (Rno)
- HTRA1 (HtrA serine peptidase 1): implicated, IAGP PMID:32218415
- MLH1 (mutL homolog 1): marker, IEP PMID:28411881
- TNFRSF10A (TNF receptor superfamily member 10a): marker via orthology, IEA based on Tnfrsf10b (Rno)
- MTOR (mechanistic target of rapamycin kinase): marker via orthology, IEA based on Mtor (Rno)
- MIR196B (microRNA 196b): marker, IEP PMID:28211508
- PTPN13 (protein tyrosine phosphatase non-receptor type 13): implicated, IMP PMID:29899829
- CHAF1A (chromatin assembly factor 1 subunit A): marker, IEP PMID:24845563 | implicated, IMP PMID:24845563
- MIR22 (microRNA 22): marker, IEP PMID:28211508
- MIR143 (microRNA 143): marker, IEP PMID:32104069
- GPX1 (glutathione peroxidase 1): marker, IEP PMID:21868509
- MIR145 (microRNA 145): marker, IEP PMID:32104069
- AKT3 (AKT serine/threonine kinase 3): implicated, IDA PMID:20811704
- SMAD2 (SMAD family member 2): marker via orthology, IEA based on Smad2 (Rno)
- CYP24A1 (cytochrome P450 family 24 subfamily A member 1): marker, IEP PMID:16180015 | implicated, IAGP PMID:31740231; IAGP PMID:28811712; IAGP PMID:19706847
- IL33 (interleukin 33): marker via orthology, IEA based on Il33 (Rno)
- NANOG (Nanog homeobox): implicated via orthology, IEA based on Nanog (Rno)
- LIF (LIF interleukin 6 family cytokine): marker, IEP PMID:29899555
- MIR148A (microRNA 148a): marker, IEP PMID:28211508
- CCNG2 (cyclin G2): marker, IEP PMID:27982046
- APOBEC1 (apolipoprotein B mRNA editing enzyme catalytic subunit 1): marker via orthology, IEA based on Apobec1 (Rno)
- EZH2 (enhancer of zeste 2 polycomb repressive complex 2 subunit): marker, IEP PMID:19773751
- ARID1A (AT-rich interaction domain 1A): implicated, IMP PMID:26069190
- TGFB3 (transforming growth factor beta 3): marker, IEP PMID:18360718
- MAP2K3 (mitogen-activated protein kinase kinase 3): marker, IEP PMID:24233520
- NANOGP8 (Nanog homeobox retrogene P8): implicated via orthology, IEA based on Nanog (Rno)
- CCL3L3 (C-C motif chemokine ligand 3 like 3): marker via orthology, IEA based on Ccl3 (Rno)
- PTGER3 (prostaglandin E receptor 3): marker via orthology, IEA based on Ptger3 (Rno)
- FGFR4 (fibroblast growth factor receptor 4): marker, IEP PMID:17599042
- TNFRSF10B (TNF receptor superfamily member 10b): marker via orthology, IEA based on Tnfrsf10b (Rno)
- APAF1 (apoptotic peptidase activating factor 1): marker via orthology, IEA based on Apaf1 (Rno)
- AZGP1 (alpha-2-glycoprotein 1, zinc-binding): marker, IEP PMID:25561225
- NELFCD (negative elongation factor complex member C/D): marker, IEP PMID:40302325
- PLCG1 (phospholipase C gamma 1): marker via orthology, IEA based on Plcg1 (Rno)
- SMO (smoothened, frizzled class receptor): marker, IEP PMID:23098507
- MCL1 (MCL1 apoptosis regulator, BCL2 family member): marker, IEP PMID:29899555
- PLK4 (polo like kinase 4): marker, IEP PMID:26439168
- MAPK1 (mitogen-activated protein kinase 1): marker via orthology, IEA based on Mapk1 (Rno)
- RIOK1 (RIO kinase 1): implicated via orthology, IEA based on RIO1 (Sce)
- CYP2E1 (cytochrome P450 family 2 subfamily E member 1): marker via orthology, IEA based on Cyp2e1 (Rno)
- ATR (ATR checkpoint kinase): implicated via orthology, IEA based on MEC1 (Sce) | implicated, IAGP PMID:17879369
- NEAT1 (nuclear paraspeckle assembly transcript 1): implicated, IMP PMID:30575330
- CALR (calreticulin): marker, IEP PMID:20480531 | implicated, IMP PMID:19256344
- TGFB1 (transforming growth factor beta 1): marker via orthology, IEA based on Tgfb1 (Rno)
- PIK3R5 (phosphoinositide-3-kinase regulatory subunit 5): implicated, IDA PMID:15123805
- HS3ST2 (heparan sulfate-glucosamine 3-sulfotransferase 2): implicated, IDA PMID:12527896
- RPS6KB1 (ribosomal protein S6 kinase B1): marker via orthology, IEA based on Rps6kb1 (Rno)
- LRP1B (LDL receptor related protein 1B): implicated, IMP PMID:28408316
- BRCA1 (BRCA1 DNA repair associated): implicated, IAGP PMID:7907678 | marker, IEP PMID:33583275
- NF1 (neurofibromin 1): marker, IEP PMID:15840687
- LGALS3 (galectin 3): marker via orthology, IEA based on Lgals3 (Rno)
- PPARG (peroxisome proliferator activated receptor gamma): implicated, IAGP PMID:10394368
- VEGFA (vascular endothelial growth factor A): marker via orthology, IEA based on Vegfa (Rno)
- ESR2 (estrogen receptor 2): implicated via orthology, IEA based on Esr2 (Rno)
- MIR200B (microRNA 200b): marker, IEP PMID:28211508
- TNFAIP3 (TNF alpha induced protein 3): marker, IEP PMID:24099634; IEP PMID:27991929
- MIR10A (microRNA 10a): marker, IEP PMID:28211508
- MRE11 (MRE11 double strand break repair nuclease): implicated, IAGP PMID:26735576
- AKT1 (AKT serine/threonine kinase 1): marker via orthology, IEA based on Akt1 (Rno) | marker, IEP PMID:31932471 | implicated, IMP PMID:31932471
- NR5A2 (nuclear receptor subfamily 5 group A member 2): marker, IEP PMID:28710032
- UBR5 (ubiquitin protein ligase E3 component n-recognin 5): marker, IEP PMID:29441938
- MIR196A1 (microRNA 196a-1): marker, IEP PMID:28211508
- GSK3B (glycogen synthase kinase 3 beta): marker via orthology, IEA based on Gsk3b (Rno)
- BCL2 (BCL2 apoptosis regulator): implicated via orthology, IEA based on Bcl2 (Rno)
- CCL18 (C-C motif chemokine ligand 18): marker via orthology, IEA based on Ccl3 (Rno)
- HSP90AA1 (heat shock protein 90 alpha family class A member 1): marker, IEP PMID:16774932
- ACVR2A (activin A receptor type 2A): implicated, IAGP PMID:14988818
- COL6A3 (collagen type VI alpha 3 chain): marker, IEP PMID:32245981
- IL32 (interleukin 32): marker, IEP PMID:26824417
- HNF1A-AS1 (HNF1A antisense RNA 1): marker, IEP PMID:32325080
- IL10 (interleukin 10): implicated, IAGP PMID:27468578
- CTNS (cystinosin, lysosomal cystine transporter): implicated via orthology, IEA based on ERS1 (Sce)
- SRSF1 (serine and arginine rich splicing factor 1): marker, IEP PMID:17310252
- RICTOR (RPTOR independent companion of MTOR complex 2): marker, IEP PMID:24244675; IEP PMID:31932471 | implicated, IMP PMID:20226010
- WNT5A (Wnt family member 5A): marker via orthology, IEA based on Wnt5a (Rno)
- CCL3L1 (C-C motif chemokine ligand 3 like 1): marker via orthology, IEA based on Ccl3 (Rno)
- NQO1 (NAD(P)H quinone dehydrogenase 1): implicated via orthology, IEA based on Nqo1 (Rno)
- ADA (adenosine deaminase): marker, IEP PMID:15820509 | implicated, IAGP PMID:20590444
- MIR155 (microRNA 155): marker, IEP PMID:29552117; IEP PMID:26744471
- CASP3 (caspase 3): implicated, IDA PMID:17805550 | marker, IEP PMID:23979166
- CBS (cystathionine beta-synthase): implicated via orthology, IEA based on CYS4 (Sce)
- CCL2 (C-C motif chemokine ligand 2): marker via orthology, IEA based on Ccl2 (Rno)
- APC (APC regulator of Wnt signaling pathway): implicated via orthology, IEA based on Apc (Rno)
- MTUS1 (microtubule associated scaffold protein 1): marker, IEP PMID:19956880
- IKBKB (inhibitor of nuclear factor kappa B kinase subunit beta): marker via orthology, IEA based on Ikbkb (Rno)
- SMAD4 (SMAD family member 4): marker via orthology, IEA based on Smad4 (Rno) | marker, IEP PMID:31932471
- BRD4 (bromodomain containing 4): implicated, IDA PMID:22120039
- JAK2 (Janus kinase 2): marker via orthology, IEA based on Jak2 (Rno)
- MIR30B (microRNA 30b): marker, IEP PMID:28211508
- SLCO1B3 (solute carrier organic anion transporter family member 1B3): marker, IEP PMID:25625007
- CHKA (choline kinase alpha): marker via orthology, IEA based on Chka (Rno)
- AXIN1 (axin 1): marker via orthology, IEA based on Axin1 (Rno)
- BIK (BCL2 interacting killer): implicated, IMP PMID:17636408
- CCND2 (cyclin D2): marker via orthology, IEA based on Ccnd2 (Rno)
- NCOA6 (nuclear receptor coactivator 6): implicated, IAGP PMID:10567404
- CSNK1D (casein kinase 1 delta): marker, IEP PMID:33754069
- PIK3R2 (phosphoinositide-3-kinase regulatory subunit 2): marker, IEP PMID:18663744
- CRIPTO (cripto, EGF-CFC family member): implicated, IDA PMID:15173016
- CRP (C-reactive protein): marker via orthology, IEA based on Crp (Rno)
- TFF3 (trefoil factor 3): marker via orthology, IEA based on Tff3 (Rno)
- MAPK14 (mitogen-activated protein kinase 14): implicated, IAGP PMID:23027623; IAGP PMID:23859041
- SLC7A5 (solute carrier family 7 member 5): implicated, IMP PMID:19900191
- RAD52 (RAD52 DNA repair protein): implicated, IAGP PMID:26735576

Shown not to apply (2):
- IL10 : not implicated, IAGP PMID:27468578
- MSH2 : not implicated, IAGP PMID:29715107

Further genes annotated to more specific terms (69):
- VEGFC (vascular endothelial growth factor C)
- UBA52 (ubiquitin A-52 residue ribosomal protein fusion product 1)
- MMP9 (matrix metallopeptidase 9)
- MAP2K7 (mitogen-activated protein kinase kinase 7)
- ANXA7 (annexin A7)
- CA12 (carbonic anhydrase 12)
- HMGB1 (high mobility group box 1)
- SRSF6 (serine and arginine rich splicing factor 6)
- CXCL5 (C-X-C motif chemokine ligand 5)
- PFAS (phosphoribosylformylglycinamidine synthase)
- SMC2 (structural maintenance of chromosomes 2)
- GATA1 (GATA binding protein 1)
- FECH (ferrochelatase)
- IGF2R (insulin like growth factor 2 receptor)
- GSTT1 (glutathione S-transferase theta 1)
- BRAF (B-Raf proto-oncogene, serine/threonine kinase)
- CHD4 (chromodomain helicase DNA binding protein 4)
- TGFB2 (transforming growth factor beta 2)
- POLE (DNA polymerase epsilon, catalytic subunit)
- SRSF5 (serine and arginine rich splicing factor 5)
- TNFRSF1A (TNF receptor superfamily member 1A)
- FOSL1 (FOS like 1, AP-1 transcription factor subunit)
- SRSF4 (serine and arginine rich splicing factor 4)
- MIR645 (microRNA 645)
- FOXA1 (forkhead box A1)
- CTNNB1 (catenin beta 1)
- GSTP1 (glutathione S-transferase pi 1)
- FUT2 (fucosyltransferase 2 (H blood group))
- HLA-DQA1 (major histocompatibility complex, class II, DQ alpha 1)
- FUT1 (fucosyltransferase 1 (H blood group))
- MYD88 (MYD88 innate immune signal transduction adaptor)
- EEF2 (eukaryotic translation elongation factor 2)
- MMP2 (matrix metallopeptidase 2)
- TNFRSF17 (TNF receptor superfamily member 17)
- ABHD5 (abhydrolase domain containing 5, lysophosphatidic acid acyltransferase)
- EFNB2 (ephrin B2)
- GSTO1 (glutathione S-transferase omega 1)
- GSTK1 (glutathione S-transferase kappa 1)
- AXIN2 (axin 2)
- KDM6A (lysine demethylase 6A)
- STAT6 (signal transducer and activator of transcription 6)
- PIK3CA (phosphatidylinositol-4,5-bisphosphate 3-kinase catalytic subunit alpha)
- TET2 (tet methylcytosine dioxygenase 2)
- STAT1 (signal transducer and activator of transcription 1)
- FOSL2 (FOS like 2, AP-1 transcription factor subunit)
- LOX (lysyl oxidase)
- PRF1 (perforin 1)
- FLT3LG (fms related receptor tyrosine kinase 3 ligand)
- HPGD (15-hydroxyprostaglandin dehydrogenase)
- STAT5A (signal transducer and activator of transcription 5A)
- RAC1 (Rac family small GTPase 1)
- BAX (BCL2 associated X, apoptosis regulator)
- TYMS (thymidylate synthetase)
- SLC67A1 (solute carrier family 67 member 1)
- STAT5B (signal transducer and activator of transcription 5B)
- CSF1R (colony stimulating factor 1 receptor)
- RUNX1 (RUNX family transcription factor 1)
- NOS2 (nitric oxide synthase 2)
- PIK3R3 (phosphoinositide-3-kinase regulatory subunit 3)
- CXCL6 (C-X-C motif chemokine ligand 6)
- CRKL (CRK like proto-oncogene, adaptor protein)
- MGMT (O-6-methylguanine-DNA methyltransferase)
- RNASET2 (ribonuclease T2)
- TNFRSF1B (TNF receptor superfamily member 1B)
- PCSK5 (proprotein convertase subtilisin/kexin type 5)
- KMT2D (lysine methyltransferase 2D)
- TLR3 (toll like receptor 3)
- DAXX (death domain associated protein)
- MAPK3 (mitogen-activated protein kinase 3)
